lymph node hyperplasia
Mus musculus, Mouse Genome Informatics, Mammalian Phenotype annotations of single-gene genotypes

increase in the number of normal cells in normal arrangement in the lymph nodes, typically resulting in increased size

Identifier: MP:0008102
Synonyms: hyperplastic lymph nodes; increased lymph node cellularity
Parent terms: is a enlarged lymph nodes

Genes whose perturbation gives this phenotype (31):
- Birc3 (baculoviral IAP repeat-containing 3): Birc3<tm1Jda>/Birc3<tm1Jda> PMID:21048983
- Zbtb46 (zinc finger and BTB domain containing 46): Zbtb46<tm2.1Mnz>/Zbtb46<tm2.1Mnz> PMID:22851594
- Il6st (interleukin 6 signal transducer): Il6st<tm1Thir>/Il6st<tm1Thir> PMID:10661409
- Mark2 (MAP/microtubule affinity regulating kinase 2): Mark2<tm1Hpw>/Mark2<tm1Hpw> PMID:11287624
- Card11 (caspase recruitment domain family, member 11): Card11<unm>/Card11<unm> PMID:12818157
- Nfatc2 (nuclear factor of activated T cells, cytoplasmic, calcineurin dependent 2): Nfatc2<tm1Srf>/Nfatc2<tm1Srf> PMID:9442388
- Ptprc (protein tyrosine phosphatase receptor type C): Ptprc<tm1Weis>/Ptprc<tm1Weis> PMID:11163182
- Pld4 (phospholipase D family member 4): Pld4<thss>/Pld4<thss> PMID:30679154
- Prkdc (protein kinase, DNA activated, catalytic polypeptide): Prkdc<hanky>/Prkdc<hanky>
- Ptpn2 (protein tyrosine phosphatase, non-receptor type 2): Ptpn2<tm1Mtr>/Ptpn2<tm1Mtr> PMID:9271584
- Itgal (integrin alpha L): Itgal<tm1Wpfl>/Itgal<tm1Wpfl> PMID:8955185
- Irf2 (interferon regulatory factor 2): Irf2<tm1Mak>/Irf2<tm1Mak> PMID:11114377
- Spta1 (spectrin alpha, erythrocytic 1): Spta1<sph-ha>/Spta1<sph-ha> PMID:1934076
- Ctsl (cathepsin L): Ctsl<nkt>/Ctsl<nkt> PMID:10199917
- Il2 (interleukin 2): Il2<tm1Hor>/Il2<tm1Hor> PMID:7517363
- Cish (cytokine inducible SH2-containing protein): Cish<tm1.2Cdon>/Cish<tm1.2Cdon> PMID:23727894
- Tnip1 (TNFAIP3 interacting protein 1): Tnip1<Gt(E059E05)Wrst>/Tnip1<Gt(E059E05)Wrst> PMID:22011580
- Dennd1b (DENN domain containing 1B): Dennd1b<tm1.2Achn>/Dennd1b<tm1.2Achn> PMID:26774822
- Bhlhe40 (basic helix-loop-helix family, member e40): Bhlhe40<tm1Tan>/Bhlhe40<tm1Tan> PMID:11668339
- Lgals9 (lectin, galactose binding, soluble 9): Lgals9<tm1.1Cfg>/Lgals9<tm1.1Cfg> PMID:23118208
- Tank (TRAF family member-associated Nf-kappa B activator): Tank<tm1Aki>/Tank<tm1Aki> PMID:19668221
- Fas (Fas cell surface death receptor): Fas<lpr>/Fas<lpr> PMID:309911; Fas<lpr>/Fas<lpr> PMID:18275831; Fas<lpr>/Fas<lpr> PMID:6609979; 1 more
- Traf3ip2 (TRAF3 interacting protein 2): Traf3ip2<tm1.1Lix>/Traf3ip2<tm1.1Lix> PMID:22585710
- Pdcd1lg2 (programmed cell death 1 ligand 2): Pdcd1lg2<tm3Shr>/Pdcd1lg2<tm3Shr> PMID:16606670
- Cdkn1a (cyclin dependent kinase inhibitor 1A): Cdkn1a<tm1Tyj>/Cdkn1a<tm1Tyj> PMID:10655105
- seb (seborrheic dermatitis): seb/seb PMID:7830374
- Ikzf1 (IKAROS family zinc finger 1): Ikzf1<tm1Kge>/Ikzf1<+> PMID:7585946
- Pten (phosphatase and tensin homolog): Pten<tm1Rps>/Pten<+> PMID:9990064
- Igh (immunoglobulin heavy chain complex): Igh<tm1.1(Tag)Rwhe>/Igh<+> PMID:19332766; Igh<tm2.1(Tag)Rwhe>/Igh<+> PMID:19332766
- Zfp14 (zinc finger protein 14): Zfp14<tm1Xch>/Zfp14<tm1Xch> PMID:36349645; Zfp14<tm1Xch>/Zfp14<+> PMID:36349645
- Cdkn2b (cyclin dependent kinase inhibitor 2B): Cdkn2b<tm1Bbd>/Cdkn2b<tm1Bbd> PMID:10880462
